microRNA set: EFEMP1
Species: Homo sapiens
Database: miEAA, miRTarBase mature

microRNAs (1):
- hsa-miR-338-5p
